# positive regulation of proteasomal ubiquitin-dependent protein catabolic process

Organism: Danio rerio
Source: Gene Ontology annotations
Aspect: biological process
Evidence codes: IBA biological aspect of ancestor; IEA electronic annotation; ISS sequence or structural similarity

Any process that activates or increases the frequency, rate or extent of the breakdown of a protein or peptide by hydrolysis of its peptide bonds, initiated by the covalent attachment of ubiquitin, and mediated by the proteasome.

Genes annotated directly (4):
- socs5b (suppressor of cytokine signaling 5b): involved in, IEA
- sirt2 (sirtuin 2 (silent mating type information regulation 2, homolog) 2 (S. cerevisiae)): involved in, ISS
- klhl40b (kelch like family member 40b): involved in, ISS
- klhl40a (kelch like family member 40a): involved in, ISS

Genes annotated directly: involved in, IBA (9):
pabir2, gsk3bb, dda1, axin1, gsk3ba, csnk1da, csnk1db, trib1, axin2

Further genes annotated to more specific terms (2):
fzr1b cdc20

Identifier: GO:0032436
Synonyms: up regulation of proteasomal ubiquitin-dependent protein catabolic process; up-regulation of proteasomal ubiquitin-dependent protein catabolic process; upregulation of proteasomal ubiquitin-dependent protein catabolic process
Parent terms: is a regulation of proteasomal ubiquitin-dependent protein catabolic process; is a positive regulation of proteasomal protein catabolic process; is a positive regulation of ubiquitin-dependent protein catabolic process
Regulates: positively regulates proteasome-mediated ubiquitin-dependent protein catabolic process
Child terms with annotated genes: positive regulation of anaphase-promoting complex-dependent catabolic process (2)
